GO term: iron chaperone activity
Species: Rattus norvegicus
Database: Gene Ontology annotations
Description: Directly binding to and delivering iron ions to a target protein.
Identifier: GO:0034986
Synonyms: iron carrier activity
Parent terms: is a metallochaperone activity
Aspect: molecular function
Evidence codes: IBA biological aspect of ancestor; ISO sequence orthology

Genes annotated directly (2):
- Fxn (frataxin): enables, IBA; ISO
- Tf (transferrin): enables, ISO
